# Exc L2-3 RORB RTKN2 - Brain

Organism: Homo sapiens
Source: Enrichr library HuBMAP ASCTplusB augmented 2022
Set type: marker genes of a cell type
Resource: https://hubmapconsortium.github.io/ccf-asct-reporter/

Genes (104):
- ARNT2 (aryl hydrocarbon receptor nuclear translocator 2)
- EFNB3 (ephrin B3)
- PCDHAC2 (protocadherin alpha subfamily C, 2)
- SLC35F1 (solute carrier family 35 member F1)
- WDR17 (WD repeat domain 17)
- MARK1 (microtubule affinity regulating kinase 1)
- RNF157 (ring finger protein 157)
- RAB6B (RAB6B, member RAS oncogene family)
- PNMA8A (PNMA family member 8A)
- LNP1 (leukemia NUP98 fusion partner 1)
- FNDC5 (fibronectin type III domain containing 5)
- FAM169A (family with sequence similarity 169 member A)
- FHOD3 (formin homology 2 domain containing 3)
- ILDR2 (immunoglobulin like domain containing receptor 2)
- SPTBN2 (spectrin beta, non-erythrocytic 2)
- NLGN4X (neuroligin 4 X-linked)
- STOX1 (storkhead box 1)
- FZD3 (frizzled class receptor 3)
- SLC16A14 (solute carrier family 16 member 14)
- CNR1 (cannabinoid receptor 1)
- RAP1GAP (RAP1 GTPase activating protein)
- NBEA (neurobeachin)
- NDRG4 (NDRG family member 4)
- MAPK4 (mitogen-activated protein kinase 4)
- MATCAP2 (microtubule associated tyrosine carboxypeptidase 2)
- DCLK1 (doublecortin like kinase 1)
- FLRT3 (fibronectin leucine rich transmembrane protein 3)
- CDK5R1 (cyclin dependent kinase 5 regulatory subunit 1)
- TTC9 (tetratricopeptide repeat domain 9)
- NELL2 (neural EGFL like 2)
- MAPK10 (mitogen-activated protein kinase 10)
- FAXC (failed axon connections homolog, metaxin like GST domain containing)
- TRIM9 (tripartite motif containing 9)
- ALDH5A1 (aldehyde dehydrogenase 5 family member A1)
- CSPG5 (chondroitin sulfate proteoglycan 5)
- ANKRD6 (ankyrin repeat domain 6)
- FAM184A (family with sequence similarity 184 member A)
- LOC101927745 (uncharacterized LOC101927745)
- ADGRV1 (adhesion G protein-coupled receptor V1)
- SCN8A (sodium voltage-gated channel alpha subunit 8)
- LOC105376987 (uncharacterized LOC105376987)
- CCDC181 (coiled-coil domain containing 181)
- KIF21A (kinesin family member 21A)
- ADGRL3 (adhesion G protein-coupled receptor L3)
- PNMA2 (PNMA family member 2)
- ATP9A (ATPase phospholipid transporting 9A)
- PPP1R9A (protein phosphatase 1 regulatory subunit 9A)
- SEPTIN3 (septin 3)
- ADAM22 (ADAM metallopeptidase domain 22)
- PPM1E (protein phosphatase, Mg2+/Mn2+ dependent 1E)
- SALL2 (spalt like transcription factor 2)
- GDAP1 (ganglioside induced differentiation associated protein 1)
- RAB11FIP4 (RAB11 family interacting protein 4)
- ST6GALNAC5 (ST6 N-acetylgalactosaminide alpha-2,6-sialyltransferase 5)
- NUDT10 (nudix hydrolase 10)
- CELSR2 (cadherin EGF LAG seven-pass G-type receptor 2)
- FXYD6 (FXYD domain containing ion transport regulator 6)
- PLCH1 (phospholipase C eta 1)
- SRGAP3 (SLIT-ROBO Rho GTPase activating protein 3)
- AXIN2 (axin 2)
- RSPH14 (radial spoke head 14 homolog)
- CACHD1 (cache domain containing 1)
- C1orf21 (chromosome 1 open reading frame 21)
- DPY19L2 (dpy-19 like 2)
- AMIGO1 (adhesion molecule with Ig like domain 1)
- EFR3B (EFR3 homolog B)
- PCDHB10 (protocadherin beta 10)
- RIMKLA (ribosomal modification protein rimK like family member A)
- RUFY3 (RUN and FYVE domain containing 3)
- PPM1L (protein phosphatase, Mg2+/Mn2+ dependent 1L)
- LONRF2 (LON peptidase N-terminal domain and ring finger 2)
- EFHC2 (EF-hand domain containing 2)
- RMST (rhabdomyosarcoma 2 associated transcript)
- PCDHB14 (protocadherin beta 14)
- FAM171B (family with sequence similarity 171 member B)
- CHRNB2 (cholinergic receptor nicotinic beta 2 subunit)
- FABP7 (fatty acid binding protein 7)
- SMIM17 (small integral membrane protein 17)
- STOX2 (storkhead box 2)
- GPR19 (G protein-coupled receptor 19)
- NRCAM (neuronal cell adhesion molecule)
- TRIM2 (tripartite motif containing 2)
- RHBDL3 (rhomboid like 3)
- JAKMIP2 (janus kinase and microtubule interacting protein 2)
- LRRN1 (leucine rich repeat neuronal 1)
- TMEM170B (transmembrane protein 170B)
- KIF5C (kinesin family member 5C)
- SRSF12 (serine and arginine rich splicing factor 12)
- CSRNP3 (cysteine and serine rich nuclear protein 3)
- KIF1B (kinesin family member 1B)
- TECTA (tectorin alpha)
- TUB (TUB bipartite transcription factor)
- ANK2 (ankyrin 2)
- REEP1 (receptor accessory protein 1)
- RP3-403A15.5
- FAT3 (FAT atypical cadherin 3)
- ARHGAP32 (Rho GTPase activating protein 32)
- MAP2 (microtubule associated protein 2)
- FSD1L (fibronectin type III and SPRY domain containing 1 like)
- EPHA4 (EPH receptor A4)
- KALRN (kalirin RhoGEF kinase)
- CDK14 (cyclin dependent kinase 14)
- GNAZ (G protein subunit alpha z)
- ADD2 (adducin 2)
